Gene list: branched-chain amino acid transport
Species: Homo sapiens
Database: Harmonizome dataset GO Biological Process Annotations 2023
Description: The directed movement of branched-chain amino acids into, out of or within a cell, or between cells, by means of some agent such as a transporter or pore. Branched-chain amino acids are amino acids with a branched carbon skeleton without rings. (Gene Ontology, GO_0015803)
Link: http://amigo.geneontology.org/amigo/term/GO_0015803
Set type: biological process
Association: gene-biological process associations from curated gene annotations
Measurement: association by literature curation

Genes (11):
- LLGL2 (LLGL scribble cell polarity complex component 2)
- SLC25A44 (solute carrier family 25 member 44)
- SLC3A2 (solute carrier family 3 member 2)
- SLC43A1 (solute carrier family 43 member 1)
- SLC43A2 (solute carrier family 43 member 2)
- SLC6A15 (solute carrier family 6 member 15)
- SLC6A17 (solute carrier family 6 member 17)
- SLC7A5 (solute carrier family 7 member 5)
- SLC7A6 (solute carrier family 7 member 6)
- SLC7A7 (solute carrier family 7 member 7)
- SLC7A8 (solute carrier family 7 member 8)
